small molecule transport: decreased (heme)
Candida albicans SC5314, Candida Genome Database phenotype annotations

Parent terms: is a small molecule transport: decreased

Genes whose perturbation gives this phenotype (1):
- FLC1 (putative flavin adenine dinucleotide transporter): null, homozygous diploid, classical genetics, decreased heme uptake PMID:16717099
